KRTAP9-4 (Homo sapiens): relations recorded in MSigDB transcription factor motif sets

KRTAP9-4 has its expression controlled by FOXO4.